Organism: Sus scrofa
Source: Gene Ontology annotations
Aspect: molecular function
Evidence codes: IEA electronic annotation

Genes annotated directly: enables, IEA (4):
CARD11 CARD14 MAVS RIPK2

GO term: CARD domain binding
Binding to a CARD (N-terminal caspase recruitment) domain, a protein-protein interaction domain that belongs to the death domain-fold superfamily. These protein molecule families are similar in structure with each consisting of six or seven anti-parallel alpha-helices that form highly specific homophilic interactions between signaling partners. CARD exists in the N-terminal prodomains of several caspases and in apoptosis-regulatory proteins and mediates the assembly of CARD-containing proteins that participate in activation or suppression of CARD carrying members of the caspase family.
Identifier: GO:0050700
Parent terms: is a protein domain specific binding
